lateral ganglionic eminence cell proliferation
Mus musculus, Gene Ontology annotations

The multiplication or reproduction of lateral ganglionic eminence cells, resulting in the expansion of the cell population.

Identifier: GO:0022018
Parent terms: is a subpallium cell proliferation in forebrain
Child terms with annotated genes: dorsal lateral ganglionic eminence cell proliferation (1)
Aspect: biological process
Evidence codes: IMP mutant phenotype

Genes annotated directly (1):
- Gli3 (GLI-Kruppel family member GLI3): acts upstream of or within, IMP (occurs in telencephalon) PMID:20943929

Further genes annotated to more specific terms (1):
- Gabrb3 (GABRB3, gamma-aminobutyric acid type A receptor subunit beta 3)
